Organism: Mus musculus
Source: Alliance of Genome Resources curated wild-type expression (part 1 of 2)
Aspect: anatomical structure

Genes expressed here (1012):
- Aadac: (TS22, RNA in situ) PMID:14681479
- Abca7: (TS22, RNA in situ) PMID:14681479
- Abcf2 (ATP-binding cassette, sub-family F member 2): (TS22, RNA in situ) PMID:14681479
- Abcg1: (TS22, RNA in situ) PMID:14681479
- Abracl: (TS22, RNA in situ) PMID:14681479
- Acaa1a: (TS22, RNA in situ) PMID:14681479
- Acaa2: (TS22, RNA in situ) PMID:14681479
- Acaca: (TS22, RNA in situ) PMID:14681479
- Acad9: (TS22, RNA in situ) PMID:14681479
- Acadm: (TS22, RNA in situ) PMID:14681479
- Acadsb: (TS22, RNA in situ) PMID:14681479
- Acat2: (TS22, RNA in situ) PMID:14681479
- Acer3: (TS22, RNA in situ) PMID:14681479
- Acly: (TS22, RNA in situ) PMID:14681479
- Aco1: (TS22, RNA in situ) PMID:14681479
- Aco2: (TS22, RNA in situ) PMID:14681479
- Acot1: (TS22, RNA in situ) PMID:14681479
- Acot2: (TS22, RNA in situ) PMID:14681479
- Acot3: (TS22, RNA in situ) PMID:14681479
- Acox1: (TS22, RNA in situ) PMID:14681479
- Acp1: (TS22, RNA in situ) PMID:14681479
- Acsbg1: (TS22, RNA in situ) PMID:14681479
- Acsl3: (TS22, RNA in situ) PMID:14681479
- Acsl4: (TS22, RNA in situ) PMID:14681479
- Acsl5: (TS22, RNA in situ) PMID:14681479
- Acsm3 (acyl-CoA synthetase medium-chain family member 3): (TS22, RNA in situ) PMID:14681479
- Acss1: (TS22, RNA in situ) PMID:14681479
- Actc1: (TS22, RNA in situ) PMID:14681479
- Actr10: (TS22, RNA in situ) PMID:14681479
- Adamts1: (TS22, RNA in situ) PMID:14681479
- Adar: (TS22, RNA in situ) PMID:14681479
- Adarb2: (TS22, RNA in situ) PMID:14681479
- Adat1: (TS22, RNA in situ) PMID:14681479
- Adcy2: (TS22, RNA in situ) PMID:14681479
- Adcy3: (TS22, RNA in situ) PMID:14681479
- Adcy5: (TS22, RNA in situ) PMID:14681479
- Adcy7: (TS22, RNA in situ) PMID:14681479
- Adcy9: (TS22, RNA in situ) PMID:14681479
- Adh5: (TS22, RNA in situ) PMID:14681479
- Adi1: (TS22, RNA in situ) PMID:14681479
- Adsl: (TS22, RNA in situ) PMID:14681479
- Adss2: (TS22, RNA in situ) PMID:14681479
- Aff4: (TS22, RNA in situ) PMID:14681479
- Agpat3: (TS22, RNA in situ) PMID:14681479
- Agpat5: (TS22, RNA in situ) PMID:14681479
- Ahcy: (TS22, RNA in situ) PMID:14681479
- Ahcyl1: (TS22, RNA in situ) PMID:14681479
- Ak2: (TS22, RNA in situ) PMID:14681479
- Ak3: (TS22, RNA in situ) PMID:14681479
- Ak4: (TS22, RNA in situ) PMID:14681479
- Akap8: (TS22, RNA in situ) PMID:14681479
- Akr1b1: (TS22, RNA in situ) PMID:14681479
- Aldh18a1: (TS22, RNA in situ) PMID:14681479
- Aldh1a3: (TS22, RNA in situ) PMID:14681479
- Aldh4a1: (TS22, RNA in situ) PMID:14681479
- Aldh7a1 (aldehyde dehydrogenase family 7, member A1): (TS22, RNA in situ) PMID:14681479
- Aldoa: (TS22, RNA in situ) PMID:14681479
- Aldoc: (TS22, RNA in situ) PMID:14681479
- Alg2: (TS22, RNA in situ) PMID:14681479
- Alg3: (TS22, RNA in situ) PMID:14681479
- Alk: (TS24, immunohistochemistry) PMID:16458083
- Alox12e: (TS22, RNA in situ) PMID:14681479
- Alx3: (TS22, RNA in situ) PMID:14681479
- Alx4 (aristaless-like homeobox 4): (TS22, RNA in situ) PMID:14681479
- Amd1: (TS22, RNA in situ) PMID:14681479
- Amd2: (TS22, RNA in situ) PMID:14681479
- Ano1 (anoctamin 1, calcium activated chloride channel): (TS22, RNA in situ) PMID:14681479
- Anp32a: (TS22, RNA in situ) PMID:14681479
- Anxa11: (TS22, RNA in situ) PMID:14681479
- Ap2m1: (TS22, RNA in situ) PMID:14681479
- Apba2 (amyloid beta precursor protein binding family A member 2): (TS22, RNA in situ) PMID:14681479
- Apbb1: (TS22, RNA in situ) PMID:14681479
- Apoe: (TS22, RNA in situ) PMID:14681479
- App: (TS22, RNA in situ) PMID:14681479
- Arf3: (TS22, RNA in situ) PMID:14681479
- Arg1: (TS22, RNA in situ) PMID:14681479
- Arg2: (TS22, RNA in situ) PMID:14681479
- Arhgap11a: (TS22, RNA in situ) PMID:14681479
- Arid1a: (TS22, RNA in situ) PMID:14681479
- Arid1b: (TS22, RNA in situ) PMID:14681479
- Art1: (TS22, RNA in situ) PMID:14681479
- Ascl1: (TS22, RNA in situ) PMID:14681479
- Ascl2 (achaete-scute family bHLH transcription factor 2): (TS22, RNA in situ) PMID:14681479
- Asl: (TS22, RNA in situ) PMID:14681479
- Ass1: (TS22, RNA in situ) PMID:14681479
- Atf5: (TS22, RNA in situ) PMID:14681479
- Atf6b: (TS22, RNA in situ) PMID:14681479
- Atm: (TS22, RNA in situ) PMID:14681479
- Atp1a1: (TS22, RNA in situ) PMID:14681479
- Atp1b3: (TS22, RNA in situ) PMID:14681479
- Atp2b1: (TS22, RNA in situ) PMID:14681479
- Atp2b3: (TS22, RNA in situ) PMID:14681479
- Atp5f1a: (TS22, RNA in situ) PMID:14681479
- Atp5f1b: (TS22, RNA in situ) PMID:14681479
- Atp5f1c: (TS22, RNA in situ) PMID:14681479
- Atp5f1d: (TS22, RNA in situ) PMID:14681479
- Atp5mc3: (TS22, RNA in situ) PMID:14681479
- Atp5pd (ATP synthase peripheral stalk subunit d): (TS22, RNA in situ) PMID:14681479
- Atp5pf: (TS22, RNA in situ) PMID:14681479
- Atp6ap1 (ATPase, H+ transporting, lysosomal accessory protein 1): (TS22, RNA in situ) PMID:14681479
- Atp6v0c: (TS22, RNA in situ) PMID:14681479
- Atp6v1a: (TS22, RNA in situ) PMID:14681479
- Atp6v1b1: (TS22, RNA in situ) PMID:14681479
- Atp6v1b2: (TS22, RNA in situ) PMID:14681479
- Atp6v1c1: (TS22, RNA in situ) PMID:14681479
- Atp6v1d: (TS22, RNA in situ) PMID:14681479
- Atp6v1e1: (TS22, RNA in situ) PMID:14681479
- Atp6v1g1: (TS22, RNA in situ) PMID:14681479
- Atp6v1h: (TS22, RNA in situ) PMID:14681479
- Aurkb: (TS22, RNA in situ) PMID:14681479
- Auts2: (TS22, RNA in situ) PMID:14681479
- Avp: (TS22, RNA in situ) PMID:14681479
- B3gnt8: (TS22, RNA in situ) PMID:14681479
- Bace2: (TS22, RNA in situ) PMID:14681479
- Bach1: (TS22, RNA in situ) PMID:14681479
- Bambi: (TS22, RNA in situ) PMID:14681479
- Bcat2 (branched chain aminotransferase 2, mitochondrial): (TS22, RNA in situ) PMID:14681479
- Bckdhb: (TS22, RNA in situ) PMID:14681479
- Bdh1: (TS22, RNA in situ) PMID:14681479
- Bdp1: (TS22, RNA in situ) PMID:14681479
- Bhlhe22 (basic helix-loop-helix family, member e22): (TS22, RNA in situ) PMID:14681479
- Birc5: (TS22, RNA in situ) PMID:14681479
- Bmi1: (TS22, RNA in situ) PMID:14681479
- Bmp4: (TS22, RNA in situ) PMID:14681479
- Bmpr1a: (TS22, RNA in situ) PMID:14681479
- Bnc1: (TS27, immunohistochemistry) PMID:26923665
- Bnc2: (TS28, knock-in reporter) PMID:26923665; (TS27, immunohistochemistry) PMID:26923665
- Bnip3l (BCL2/adenovirus E1B interacting protein 3-like): (TS22, RNA in situ) PMID:14681479
- Brwd1: (TS22, RNA in situ) PMID:14681479
- Btf3: (TS22, RNA in situ) PMID:14681479
- Btf3l4: (TS22, RNA in situ) PMID:14681479
- Btg3: (TS22, RNA in situ) PMID:14681479
- Bub1: (TS22, RNA in situ) PMID:14681479
- Bub1b: (TS22, RNA in situ) PMID:14681479
- C1galt1: (TS22, RNA in situ) PMID:14681479
- Ca10: (TS22, RNA in situ) PMID:14681479
- Ca12: (TS22, RNA in situ) PMID:14681479
- Ca15: (TS22, RNA in situ) PMID:14681479
- Cad: (TS22, RNA in situ) PMID:14681479
- Calm1: (TS22, RNA in situ) PMID:14681479
- Calm2: (TS22, RNA in situ) PMID:14681479
- Camk2g: (TS22, RNA in situ) PMID:14681479
- Cars1: (TS22, RNA in situ) PMID:14681479
- Cask: (TS22, RNA in situ) PMID:14681479
- Cbfb: (TS22, RNA in situ) PMID:14681479
- Cbx1: (TS22, RNA in situ) PMID:14681479
- Cbx5: (TS22, RNA in situ) PMID:14681479
- Ccnd2: (TS22, RNA in situ) PMID:14681479
- Ccnl2: (TS22, RNA in situ) PMID:14681479
- Cd38 (CD38 antigen): (TS22, RNA in situ) PMID:14681479
- Cdc14a: (TS22, RNA in situ) PMID:14681479
- Cdca5: (TS22, RNA in situ) PMID:14681479
- Cdca7: (TS22, RNA in situ) PMID:14681479
- Cdh1: (TS22, RNA in situ) PMID:14681479
- Cdh11: (TS22, RNA in situ) PMID:14681479
- Cdh19: (TS22, RNA in situ) PMID:14681479
- Cdh2 (cadherin 2): (TS22, RNA in situ) PMID:14681479
- Cdh3: (TS22, RNA in situ) PMID:14681479
- Cdh5: (TS22, RNA in situ) PMID:14681479
- Cdh6: (TS22, RNA in situ) PMID:14681479
- Cdh8: (TS22, RNA in situ) PMID:14681479
- Cdk1: (TS22, RNA in situ) PMID:14681479
- Cdk11b: (TS22, RNA in situ) PMID:14681479
- Cdk2: (TS22, RNA in situ) PMID:14681479
- Cdk4: (TS22, RNA in situ) PMID:14681479
- Cdk5r1: (TS22, RNA in situ) PMID:14681479
- Cdkn1a: (TS22, RNA in situ) PMID:14681479
- Cdkn1c: (TS22, RNA in situ) PMID:14681479
- Cdkn2c: (TS22, RNA in situ) PMID:14681479
- Cds1: (TS22, RNA in situ) PMID:14681479
- Ceacam1: (TS23, immunohistochemistry) PMID:8896983
- Cebpb: (TS22, RNA in situ) PMID:14681479
- Cemip2: (TS22, RNA in situ) PMID:14681479
- Cenpf: (TS22, RNA in situ) PMID:14681479
- Cerk: (TS22, RNA in situ) PMID:14681479
- Ces2g: (TS22, RNA in situ) PMID:14681479
- Cfap410: (TS22, RNA in situ) PMID:14681479
- Chaf1b: (TS22, RNA in situ) PMID:14681479
- Chd2: (TS22, RNA in situ) PMID:14681479
- Chdh: (TS22, RNA in situ) PMID:14681479
- Chrd (chordin): (TS22, RNA in situ) PMID:14681479
- Chrna4: (TS22, RNA in situ) PMID:14681479
- Chrnb2: (TS22, RNA in situ) PMID:14681479
- Chst11: (TS22, RNA in situ) PMID:14681479
- Chst15: (TS22, RNA in situ) PMID:14681479
- Chst2: (TS22, RNA in situ) PMID:14681479
- Cited2: (TS22, RNA in situ) PMID:14681479
- Ckmt1: (TS22, RNA in situ) PMID:14681479
- Cldn8: (TS22, RNA in situ) PMID:14681479
- Clu: (TS22, RNA in situ) PMID:14681479
- Clybl: (TS22, RNA in situ) PMID:14681479
- Cnih1: (TS22, RNA in situ) PMID:14681479
- Cnot1: (TS22, RNA in situ) PMID:14681479
- Cnot6 (CCR4-NOT transcription complex, subunit 6): (TS22, RNA in situ) PMID:14681479
- Cntf: (TS22, RNA in situ) PMID:14681479
- Cntn3: (TS22, RNA in situ) PMID:14681479
- Col18a1: (TS22, RNA in situ) PMID:14681479
- Col4a1: (TS22, RNA in situ) PMID:14681479
- Col6a1: (TS22, RNA in situ) PMID:14681479
- Copg1: (TS22, RNA in situ) PMID:14681479
- Cops2: (TS22, RNA in situ) PMID:14681479
- Cox4i1: (TS22, RNA in situ) PMID:14681479
- Cox4i2: (TS22, RNA in situ) PMID:14681479
- Cox5a: (TS22, RNA in situ) PMID:14681479
- Cox6b1: (TS22, RNA in situ) PMID:14681479
- Cox6c: (TS22, RNA in situ) PMID:14681479
- Cox7a2: (TS22, RNA in situ) PMID:14681479
- Cox7b: (TS22, RNA in situ) PMID:14681479
- Cox7c (cytochrome c oxidase subunit 7C): (TS22, RNA in situ) PMID:14681479
- Coxfa4: (TS22, RNA in situ) PMID:14681479
- Cpd: (TS22, RNA in situ) PMID:14681479
- Cpe (carboxypeptidase E): (TS22, RNA in situ) PMID:14681479
- Cpt1a: (TS22, RNA in situ) PMID:14681479
- Cpt2: (TS22, RNA in situ) PMID:14681479
- Cpxm1: (TS22, RNA in situ) PMID:14681479
- Crabp1: (TS22, RNA in situ) PMID:14681479
- Crat: (TS22, RNA in situ) PMID:14681479
- Crebbp: (TS26, immunohistochemistry) PMID:10610021
- Crls1: (TS22, RNA in situ) PMID:14681479
- Crtc2: (TS22, RNA in situ) PMID:14681479
- Cryzl1: (TS22, RNA in situ) PMID:14681479
- Cs (citrate synthase): (TS22, RNA in situ) PMID:14681479
- Csgalnact1: (TS22, RNA in situ) PMID:14681479
- Csl: (TS22, RNA in situ) PMID:14681479
- Csnk2a1 (casein kinase 2, alpha 1 polypeptide): (TS22, RNA in situ) PMID:14681479
- Csnk2a2: (TS22, RNA in situ) PMID:14681479
- Csrp1: (TS22, RNA in situ) PMID:14681479
- Cstb: (TS22, RNA in situ) PMID:14681479
- Ctnna1 (catenin alpha 1): (TS22, RNA in situ) PMID:14681479
- Ctnnb1: (TS22, RNA in situ) PMID:14681479
- Ctps1: (TS22, RNA in situ) PMID:14681479
- Ctsa: (TS22, RNA in situ) PMID:14681479
- Cux1: (TS22, RNA in situ) PMID:14681479
- Cyc1 (cytochrome c-1): (TS22, RNA in situ) PMID:14681479
- Cyp26b1: (TS22, RNA in situ) PMID:14681479
- Cyp2j6: (TS22, RNA in situ) PMID:14681479
- Cyp3a11 (cytochrome P450, family 3, subfamily a, polypeptide 11): (TS22, RNA in situ) PMID:14681479
- Cyp4f13: (TS22, RNA in situ) PMID:14681479
- Cyp51: (TS22, RNA in situ) PMID:14681479
- D16Ertd472e: (TS22, RNA in situ) PMID:14681479
- Dab1: (TS22, RNA in situ) PMID:14681479
- Dars1: (TS22, RNA in situ) PMID:14681479
- Dars2: (TS22, RNA in situ) PMID:14681479
- Dazap1: (TS22, RNA in situ) PMID:14681479
- Dbt: (TS22, RNA in situ) PMID:14681479
- Dck: (TS22, RNA in situ) PMID:14681479
- Dct: (TS22, RNA in situ) PMID:14681479
- Dctd: (TS22, RNA in situ) PMID:14681479
- Ddx3x: (TS22, RNA in situ) PMID:14681479
- Ddx5: (TS22, RNA in situ) PMID:14681479
- Dgat2: (TS22, RNA in situ) PMID:14681479
- Dgka: (TS22, RNA in situ) PMID:14681479
- Dgkg: (TS22, RNA in situ) PMID:14681479
- Dgkz: (TS22, RNA in situ) PMID:14681479
- Dhcr24: (TS22, RNA in situ) PMID:14681479
- Dhfr: (TS22, RNA in situ) PMID:14681479
- Dicer1: (TS22, RNA in situ) PMID:14681479
- Dkk1: (TS22, RNA in situ) PMID:14681479
- Dkk4: (TS22, RNA in situ) PMID:14681479
- Dld: (TS22, RNA in situ) PMID:14681479
- Dll1: (TS22, RNA in situ) PMID:14681479
- Dlst: (TS22, RNA in situ) PMID:14681479
- Dlx1: (TS22, RNA in situ) PMID:14681479
- Dlx2: (TS22, RNA in situ) PMID:14681479
- Dlx3: (TS22, RNA in situ) PMID:14681479
- Dlx5: (TS22, RNA in situ) PMID:14681479
- Dlx6: (TS22, RNA in situ) PMID:14681479
- Dmrta2: (TS22, RNA in situ) PMID:14681479
- Dnajb9: (TS22, RNA in situ) PMID:14681479
- Dnmt1: (TS22, RNA in situ) PMID:14681479
- Dnmt3l: (TS22, RNA in situ) PMID:14681479
- Dpf2: (TS22, RNA in situ) PMID:14681479
- Dpm1 (dolichyl-phosphate mannosyltransferase subunit 1, catalytic): (TS22, RNA in situ) PMID:14681479
- Dpyd: (TS22, RNA in situ) PMID:14681479
- Dpysl4: (TS22, RNA in situ) PMID:14681479
- Drd1: (TS22, RNA in situ) PMID:14681479
- Drg1: (TS22, RNA in situ) PMID:14681479
- Dusp1: (TS22, RNA in situ) PMID:14681479
- Dusp10: (TS22, RNA in situ) PMID:14681479
- Dusp16: (TS22, RNA in situ) PMID:14681479
- Dusp7 (dual specificity phosphatase 7): (TS22, RNA in situ) PMID:14681479
- Dusp9: (TS22, RNA in situ) PMID:14681479
- E2f3: (TS22, RNA in situ) PMID:14681479
- E2f4 (E2F transcription factor 4): (TS22, RNA in situ) PMID:14681479
- E4f1: (TS22, RNA in situ) PMID:14681479
- Ebf1: (TS22, RNA in situ) PMID:14681479
- Echdc2: (TS22, RNA in situ) PMID:14681479
- Echs1: (TS22, RNA in situ) PMID:14681479
- Edar: (TS24, RNA in situ) PMID:11585809
- Efna1: (TS22, RNA in situ) PMID:14681479
- Efna2: (TS22, RNA in situ) PMID:14681479
- Efna3 (ephrin A3): (TS22, RNA in situ) PMID:14681479
- Efna5 (ephrin A5): (TS22, RNA in situ) PMID:14681479
- Efnb1: (TS22, RNA in situ) PMID:14681479
- Efnb3: (TS22, RNA in situ) PMID:14681479
- Ehmt1: (TS22, RNA in situ) PMID:14681479
- Ehmt2 (euchromatic histone lysine N-methyltransferase 2): (TS22, RNA in situ) PMID:14681479
- Elf1: (TS22, RNA in situ) PMID:14681479
- Elf2 (E74-like factor 2): (TS22, RNA in situ) PMID:14681479
- Elf4: (TS22, RNA in situ) PMID:14681479
- Elk1: (TS22, RNA in situ) PMID:14681479
- Elk3: (TS22, RNA in situ) PMID:14681479
- Elovl5: (TS22, RNA in situ) PMID:14681479
- En1 (engrailed 1): (TS22, RNA in situ) PMID:14681479
- Enc1: (TS22, RNA in situ) PMID:14681479
- Eno1: (TS22, RNA in situ) PMID:14681479
- Eno2: (TS22, RNA in situ) PMID:14681479
- Enpp2: (TS22, RNA in situ) PMID:14681479
- Entpd3: (TS22, RNA in situ) PMID:14681479
- Entpd6: (TS22, RNA in situ) PMID:14681479
- Ep300: (TS26, immunohistochemistry) PMID:10610021
- Epcam: (TS22, RNA in situ) PMID:14681479
- Epha3: (TS22, RNA in situ) PMID:14681479
- Epha4: (TS22, RNA in situ) PMID:14681479
- Epha7: (TS22, RNA in situ) PMID:14681479
- Ephb6: (TS22, RNA in situ) PMID:14681479
- Ephx1: (TS22, RNA in situ) PMID:14681479
- Ephx2: (TS22, RNA in situ) PMID:14681479
- Eps8l3 (EPS8-like 3): (TS22, RNA in situ) PMID:14681479
- Erh: (TS22, RNA in situ) PMID:14681479
- Esco2: (TS22, RNA in situ) PMID:14681479
- Espl1: (TS22, RNA in situ) PMID:14681479
- Esr1: (TS22, RNA in situ) PMID:14681479
- Etfdh: (TS22, RNA in situ) PMID:14681479
- Ets1: (TS22, RNA in situ) PMID:14681479
- Etv6: (TS22, RNA in situ) PMID:14681479
- Ext1: (TS22, RNA in situ) PMID:14681479
- Extl3: (TS22, RNA in situ) PMID:14681479
- Ezr: (TS22, RNA in situ) PMID:14681479
- Fam114a2: (TS22, RNA in situ) PMID:14681479
- Fars2: (TS22, RNA in situ) PMID:14681479
- Farsa: (TS22, RNA in situ) PMID:14681479
- Fasn: (TS22, RNA in situ) PMID:14681479
- Fdft1 (farnesyl diphosphate farnesyl transferase 1): (TS22, RNA in situ) PMID:14681479
- Fdps: (TS22, RNA in situ) PMID:14681479
- Fgf10: (TS22, RNA in situ) PMID:14681479
- Fgf13: (TS22, RNA in situ) PMID:14681479
- Fgf14: (TS22, RNA in situ) PMID:14681479
- Fgf18: (TS22, RNA in situ) PMID:14681479
- Fgf9: (TS22, RNA in situ) PMID:14681479
- Fgfr1: (TS22, RNA in situ) PMID:14681479
- Fgfr2: (TS22, RNA in situ) PMID:14681479
- Fgfr3: (TS22, RNA in situ) PMID:14681479
- Fgfr4: (TS22, RNA in situ) PMID:14681479
- Fh1: (TS22, RNA in situ) PMID:14681479
- Fhl1: (TS22, RNA in situ) PMID:14681479
- Fkbp3: (TS22, RNA in situ) PMID:14681479
- Foxb2: (TS22, RNA in situ) PMID:14681479
- Foxd1: (TS22, RNA in situ) PMID:14681479
- Foxd2: (TS22, RNA in situ) PMID:14681479
- Foxj2: (TS22, RNA in situ) PMID:14681479
- Foxm1: (TS22, RNA in situ) PMID:14681479
- Frat2: (TS22, RNA in situ) PMID:14681479
- Frzb (frizzled-related protein): (TS22, RNA in situ) PMID:14681479
- Fubp3: (TS22, RNA in situ) PMID:14681479
- Fyn: (TS22, RNA in situ) PMID:14681479
- Fzd1: (TS22, RNA in situ) PMID:14681479
- Fzd10: (TS22, RNA in situ) PMID:14681479
- Fzd2: (TS22, RNA in situ) PMID:14681479
- Fzd3: (TS22, RNA in situ) PMID:14681479
- Fzd6: (TS22, RNA in situ) PMID:14681479
- Fzd7: (TS22, RNA in situ) PMID:14681479
- Fzd8: (TS22, RNA in situ) PMID:14681479
- G3bp1: (TS22, RNA in situ) PMID:14681479
- Gabpa: (TS22, RNA in situ) PMID:14681479
- Gabrb2: (TS22, RNA in situ) PMID:14681479
- Gadd45g: (TS22, RNA in situ) PMID:14681479
- Gale (galactose-4-epimerase, UDP): (TS22, RNA in situ) PMID:14681479
- Galk1: (TS22, RNA in situ) PMID:14681479
- Galnt18: (TS22, RNA in situ) PMID:14681479
- Galnt9: (TS22, RNA in situ) PMID:14681479
- Gan: (TS22, RNA in situ) PMID:14681479
- Gapdh: (TS22, RNA in situ) PMID:14681479
- Gart: (TS22, RNA in situ) PMID:14681479
- Gas1: (TS22, RNA in situ) PMID:14681479
- Gas5: (TS22, RNA in situ) PMID:14681479
- Gata2: (TS22, RNA in situ) PMID:14681479
- Gata3: (TS22, RNA in situ) PMID:14681479
- Gcat: (TS22, RNA in situ) PMID:14681479
- Gclc: (TS22, RNA in situ) PMID:14681479
- Gcnt1: (TS22, RNA in situ) PMID:14681479
- Gdi2: (TS22, RNA in situ) PMID:14681479
- Gfap: (TS22, RNA in situ) PMID:14681479
- Ggt6: (TS22, RNA in situ) PMID:14681479
- Ghitm: (TS22, RNA in situ) PMID:14681479
- Ghrh: (TS22, RNA in situ) PMID:14681479
- Gins1: (TS22, RNA in situ) PMID:14681479
- Gja1: (TS23, immunohistochemistry) PMID:9415427; (TS22, RNA in situ) PMID:14681479; 1 more
- Gjb2: (TS22, RNA in situ) PMID:14681479; (TS25, immunohistochemistry) PMID:9415427; 2 more
- Glce: (TS22, RNA in situ) PMID:14681479
- Glud1: (TS22, RNA in situ) PMID:14681479
- Gmps: (TS22, RNA in situ) PMID:14681479
- Gnai2: (TS22, RNA in situ) PMID:14681479
- Gnpat: (TS22, RNA in situ) PMID:14681479
- Gnpnat1: (TS22, RNA in situ) PMID:14681479
- Golga4: (TS22, RNA in situ) PMID:14681479
- Got1: (TS22, RNA in situ) PMID:14681479
- Got2: (TS22, RNA in situ) PMID:14681479
- Gpam: (TS22, RNA in situ) PMID:14681479
- Gpd2: (TS22, RNA in situ) PMID:14681479
- Gpi1: (TS22, RNA in situ) PMID:14681479
- Gpr101: (TS22, RNA in situ) PMID:14681479
- Gpx1: (TS22, RNA in situ) PMID:14681479
- Gpx6: (TS22, RNA in situ) PMID:14681479
- Gpx8: (TS22, RNA in situ) PMID:14681479
- Grhl2: (TS22, RNA in situ) PMID:14681479
- Grik1: (TS22, RNA in situ) PMID:14681479
- Gsn (gelsolin): (TS22, RNA in situ) PMID:14681479
- Gss: (TS22, RNA in situ) PMID:14681479
- Gsta4: (TS22, RNA in situ) PMID:14681479
- Gstm2 (glutathione S-transferase, mu 2): (TS22, RNA in situ) PMID:14681479
- Gstm5: (TS22, RNA in situ) PMID:14681479
- Gsto2 (glutathione S-transferase omega 2): (TS22, RNA in situ) PMID:14681479
- Gstp1: (TS22, RNA in situ) PMID:14681479
- Gsx1: (TS22, RNA in situ) PMID:14681479
- Gtf3c2: (TS22, RNA in situ) PMID:14681479
- Gucy1b1: (TS22, RNA in situ) PMID:14681479
- Guk1: (TS22, RNA in situ) PMID:14681479
- Gys1: (TS22, RNA in situ) PMID:14681479
- H2bc4: (TS22, RNA in situ) PMID:14681479
- Hadha: (TS22, RNA in situ) PMID:14681479
- Hagh: (TS22, RNA in situ) PMID:14681479
- Hap1: (TS22, RNA in situ) PMID:14681479
- Hars1: (TS22, RNA in situ) PMID:14681479
- Has3: (TS22, RNA in situ) PMID:14681479
- Haus6: (TS22, RNA in situ) PMID:14681479
- Helz2: (TS22, RNA in situ) PMID:14681479
- Hes3: (TS22, RNA in situ) PMID:14681479
- Hes6: (TS22, RNA in situ) PMID:14681479
- Hgd (homogentisate 1, 2-dioxygenase): (TS22, RNA in situ) PMID:14681479
- Hipk2: (TS22, RNA in situ) PMID:14681479
- Hk1: (TS22, RNA in situ) PMID:14681479
- Hk2: (TS22, RNA in situ) PMID:14681479
- Hmgcs1: (TS22, RNA in situ) PMID:14681479
- Hmgn1: (TS22, RNA in situ) PMID:14681479
- Hmox2: (TS22, RNA in situ) PMID:14681479
- Hnrnpdl (heterogeneous nuclear ribonucleoprotein D-like): (TS22, RNA in situ) PMID:14681479
- Homer1: (TS22, RNA in situ) PMID:14681479
- Hoxa2: (TS22, RNA in situ) PMID:14681479
- Hpgds: (TS22, RNA in situ) PMID:14681479
- Hprt1: (TS22, RNA in situ) PMID:14681479
- Hs3st2: (TS22, RNA in situ) PMID:14681479
- Hs6st1: (TS22, RNA in situ) PMID:14681479
- Hsd17b12 (hydroxysteroid (17-beta) dehydrogenase 12): (TS22, RNA in situ) PMID:14681479
- Hsd17b4: (TS22, RNA in situ) PMID:14681479
- Hspb7: (TS22, RNA in situ) PMID:14681479
- Hspb8: (TS22, RNA in situ) PMID:14681479
- Iars1: (TS22, RNA in situ) PMID:14681479
- Iars2: (TS22, RNA in situ) PMID:14681479
- Icmt: (TS22, RNA in situ) PMID:14681479
- Ide: (TS22, RNA in situ) PMID:14681479
- Idh1: (TS22, RNA in situ) PMID:14681479
- Idh3a: (TS22, RNA in situ) PMID:14681479
- Idh3b: (TS22, RNA in situ) PMID:14681479
- Idh3g: (TS22, RNA in situ) PMID:14681479
- Idi1: (TS22, RNA in situ) PMID:14681479
- Ifnar1: (TS22, RNA in situ) PMID:14681479
- Ifngr2: (TS22, RNA in situ) PMID:14681479
- Il10rb: (TS22, RNA in situ) PMID:14681479
- Impa1: (TS22, RNA in situ) PMID:14681479
- Impdh2: (TS22, RNA in situ) PMID:14681479
- Inpp5d: (TS22, RNA in situ) PMID:14681479
- Inppl1: (TS22, RNA in situ) PMID:14681479
- Ip6k1: (TS22, RNA in situ) PMID:14681479
- Ippk: (TS22, RNA in situ) PMID:14681479
- Irx1: (TS22, RNA in situ) PMID:14681479
- Irx2: (TS22, RNA in situ) PMID:14681479
- Itga3: (TS22, RNA in situ) PMID:14681479
- Itpa: (TS22, RNA in situ) PMID:14681479
- Itpk1 (inositol 1,3,4-triphosphate 5/6 kinase): (TS22, RNA in situ) PMID:14681479
- Jarid2: (TS22, RNA in situ) PMID:14681479
- Jund: (TS22, RNA in situ) PMID:14681479
- Kdm1b: (TS22, RNA in situ) PMID:14681479
- Kif11: (TS22, RNA in situ) PMID:14681479
- Kif15: (TS22, RNA in situ) PMID:14681479
- Kif4: (TS22, RNA in situ) PMID:14681479
- Kif5b (kinesin family member 5B): (TS22, RNA in situ) PMID:14681479
- Kifc1: (TS22, RNA in situ) PMID:14681479
- Kifc5b: (TS22, RNA in situ) PMID:14681479
- Kitl: (TS22, RNA in situ) PMID:14681479
- Kmt2d: (TS22, RNA in situ) PMID:14681479
- Kpna2: (TS22, RNA in situ) PMID:14681479
- Kpna4: (TS22, RNA in situ) PMID:14681479
- Kremen1: (TS22, RNA in situ) PMID:14681479
- Krt17: (TS28, western) PMID:9786956; (TS28, RNA in situ) PMID:9786956; 1 more
- Krt32: (TS28, immunohistochemistry) PMID:11371349
- Krt6: (TS27, immunohistochemistry) PMID:7867929
- Krtap12-1: (TS22, RNA in situ) PMID:14681479
- Kyat1: (TS22, RNA in situ) PMID:14681479
- Lalba: (TS22, RNA in situ) PMID:14681479
- Lamc1: (TS22, RNA in situ) PMID:14681479
- Lancl1: (TS22, RNA in situ) PMID:14681479
- Lap3: (TS22, RNA in situ) PMID:14681479
- Lars1 (leucyl-tRNA synthetase 1): (TS22, RNA in situ) PMID:14681479
- Lcat: (TS22, RNA in situ) PMID:14681479
- Ldb3 (LIM domain binding 3): (TS22, RNA in situ) PMID:14681479
- Ldha: (TS22, RNA in situ) PMID:14681479
- Ldhc: (TS22, RNA in situ) PMID:14681479
- Lef1: (TS22, RNA in situ) PMID:14681479
- Lhx2: (TS22, RNA in situ) PMID:14681479
- Lhx4: (TS22, RNA in situ) PMID:14681479
- Lhx6: (TS22, RNA in situ) PMID:14681479
- Lhx9: (TS22, RNA in situ) PMID:14681479
- Lig1: (TS22, RNA in situ) PMID:14681479
- Lipg: (TS22, RNA in situ) PMID:14681479
- Llgl1: (TS22, RNA in situ) PMID:14681479
- Lmo1: (TS22, RNA in situ) PMID:14681479
- Lmo2: (TS22, RNA in situ) PMID:14681479
- Lpl: (TS22, RNA in situ) PMID:14681479
- Lrig1: (TS22, RNA in situ) PMID:14681479
- Lrp5: (TS22, RNA in situ) PMID:14681479
- Lrp6: (TS22, RNA in situ) PMID:14681479
- Lsamp: (TS22, RNA in situ) PMID:14681479
- Lss: (TS22, RNA in situ) PMID:14681479
- Lypla2: (TS22, RNA in situ) PMID:14681479
- Macroh2a1: (TS22, RNA in situ) PMID:14681479
- Mafg: (TS22, RNA in situ) PMID:14681479
- Mageh1: (TS22, RNA in situ) PMID:14681479
- Man1a: (TS22, RNA in situ) PMID:14681479
- Man1a2: (TS22, RNA in situ) PMID:14681479
- Man2b1: (TS22, RNA in situ) PMID:14681479

Structure: hair
Identifier: EMAPA:18769
Parent terms: part of skin
Child terms with annotated genes: vibrissa hair (4); hair cortex (5); hair cuticle (4); hair medulla (2); hair shaft (7); eyelash (1)
